neuron projection terminus (GO:0044306)
Rattus norvegicus, miEAA, GO Annotations indirect mature

microRNAs (6):
- rno-let-7d-5p
- rno-miR-23a-3p
- rno-miR-292-5p
- rno-miR-30a-5p
- rno-miR-30e-5p
- rno-miR-500-3p
